# PMC3898078-1471-2164-15-40-S1.pdf-62-PDK4 PDK4

Organism: Homo sapiens
Source: Enrichr library Rummagene kinases
Set type: gene sets mined from supplementary tables of open-access papers
Resource: https://rummagene.com/

Genes (12):
PDK4, PDLIM1, PDLIM3, PDLIM4, PDPN, PEAR1, PECAM1, PEG3, PELI1, PEX11B, PGF, PHACTR1

Study: PMC3898078
